structural constituent of muscle
Xenopus laevis, Gene Ontology annotations

The action of a molecule that contributes to the structural integrity of a muscle fiber.

Identifier: GO:0008307
Parent terms: is a structural molecule activity
Aspect: molecular function
Evidence codes: IEA electronic annotation

Genes annotated directly (1):
- synm.L (synemin L homeolog): enables, IEA
